adenyl-nucleotide exchange factor activity (GO:0000774)
Rattus norvegicus, miEAA, GO Annotations indirect mature

microRNAs (1):
rno-miR-378a-3p
